DGIdb Drug Targets 2026
Organism: Homo sapiens
Source: Harmonizome
Sets of proteins targeted by drugs by data aggregation

SSTR4 (BIM 23295)
GGT1, LPL, CYP19A1 (ANABOLIC STEROID)
ESR1 (ERD-308)
PKN1, PIM3, PIM1 (COMPOUND 20 [PMID: 22136433])
KDM4A, VDR, EHMT2 (0-HEXYL-1,3-DIAMINE-PLATINUM 2,2-DICHLORIDE)
MS4A1 (MONOCLONAL ANTIBODY 1F5)
CXCL12 (OLAPTESED PEGOL)
UTS2R ([BZ-PHE6]U-II (HUMAN))
RXFP2 (EUROPIUM-LABELLED INSL3)
PTGFR, PTGER3, PTGER1 (BIMATOPROST)
HTR1E, HTR1D, HTR1B (LYSERGOL; An alkaloid of the ergoline family that occurs as a minor constituent in some species of fungi and in the morning glory family of plants. Its structure is that of ergoline with a methyl group at N-6 and a beta-hydroxymethyl substituent at C-8. (Chemical Entities of Biological Interest Ontology, CHEBI_60528))
NR1D2 (PROTOPORPHYRIN IX CONTAINING CO)
FGFR1 (COMPOUND 7R [PMID: 26080733])
NPM1, KMT2A, MEN1, FLT3 (REVUMENIB)
KIT (MOTESANIB DIPHOSPHATE)
GNRHR (ELAGOLIX SODIUM)
HMGCR (COMPOUND 18 [PMID: 8426367])
FFAR3, FFAR2 (VALERIC ACID; A straight-chain saturated fatty acid containing five carbon atoms. (Chemical Entities of Biological Interest Ontology, CHEBI_17418))
IL10 (SCH-708980)
THRA, THRB (KB-141)
PLG (TROPLASMINOGEN ALFA)
CYP2A6 (COMPOUND 38A [PMID: 15634016])
OPRK1 (CR665)
PADI1, PADI4 (O-F-AMIDINE)
IL1R2, IL1R1, NLRP3, HLA-DRB1 (ANAKINRA)
GPRC6A, NOS3 (ARGININE)
P2RY14 (MRS4833)
P2RY4, P2RY6, P2RY2, P2RY1 (DIQUAFOSOL TETRASODIUM)
TERT, CYP1B1, SLC6A4, CYP2D6, CYP1A2 (BERBERINE)
GRIN2A, GRIN2B (NVP-AAM077)
